Organism: Homo sapiens
Source: Probes & Drugs

Targets (40):
- ABCC2 (ATP binding cassette subfamily C member 2): cellular pActivity 4.19
- ABCC3 (ATP binding cassette subfamily C member 3): cellular pActivity 4.38
- ABCC4 (ATP binding cassette subfamily C member 4 (PEL blood group)): cellular pActivity 5.09
- ADRA1A (adrenoceptor alpha 1A): biochemical pActivity 5.15
- ADRA2A (adrenoceptor alpha 2A): agonist; drug target
- ADRA2B (adrenoceptor alpha 2B): agonist; drug target
- ADRA2C (adrenoceptor alpha 2C): agonist; drug target
- ALDH1A1 (aldehyde dehydrogenase 1 family member A1): biochemical pActivity 5.0
- ALOX15 (arachidonate 15-lipoxygenase): biochemical pActivity 5.9
- AMPC: biochemical pActivity 4.1
- APEX1 (apurinic/apyrimidinic endodeoxyribonuclease 1): biochemical pActivity 5.1
- BLM (BLM RecQ like helicase): biochemical pActivity 5.1
- CASP6 (caspase 6): biochemical pActivity 4.41
- CYP1A2 (cytochrome P450 family 1 subfamily A member 2): biochemical pActivity 4.4
- CYP3A4 (cytochrome P450 family 3 subfamily A member 4): biochemical pActivity 4.8
- DDC (dopa decarboxylase): inhibitor
- DRD2 (dopamine receptor D2): agonist
- EGFR (epidermal growth factor receptor): cellular pActivity 5.28
- FBXO3 (F-box protein 3): biochemical pActivity 4.85
- FFP: biochemical pActivity 4.66
- FYN (FYN proto-oncogene, Src family tyrosine kinase): cellular pActivity 5.29
- GAA (alpha glucosidase): biochemical pActivity 5.45
- HPGD (15-hydroxyprostaglandin dehydrogenase): biochemical pActivity 4.58
- HSD17B10 (hydroxysteroid 17-beta dehydrogenase 10): biochemical pActivity 6.9
- KDM4E (lysine demethylase 4E): biochemical pActivity 5.4
- KMT2A (lysine methyltransferase 2A): biochemical pActivity 4.6
- LEF: biochemical pActivity 4.5
- LMNA (lamin A/C): biochemical pActivity 4.45
- MAPT (microtubule associated protein tau): biochemical pActivity 5.2
- MEN1 (menin 1): biochemical pActivity 4.6
- MTOR (mechanistic target of rapamycin kinase): cellular pActivity 4.63
- PHKA2 (phosphorylase kinase regulatory subunit alpha 2): biochemical pActivity 6.1
- PMP22 (peripheral myelin protein 22): biochemical pActivity 4.07
- POLB (DNA polymerase beta): biochemical pActivity 5.9
- PTGS2 (prostaglandin-endoperoxide synthase 2): biochemical pActivity 5.72
- RECQL (RecQ like helicase): biochemical pActivity 5.65
- RORC (RAR related orphan receptor C): biochemical pActivity 4.45
- TDP1 (tyrosyl-DNA phosphodiesterase 1): biochemical pActivity 6.2
- TGR: biochemical pActivity 4.65
- USP2 (ubiquitin specific peptidase 2): biochemical pActivity 4.65

Compound: METHYLDOPA
